Organism: Mus musculus
Source: MSigDB 2026.2.Mm, Mammalian Phenotype Ontology

Members (11):
- Wee1 (WEE 1 homolog 1 (S. pombe))
- Apex1 (apurinic/apyrimidinic endonuclease 1)
- Rad51 (RAD51 recombinase)
- Tpt1 (tumor protein, translationally-controlled 1)
- Chd1 (chromodomain helicase DNA binding protein 1)
- Htt (huntingtin)
- Dido1 (death inducer-obliterator 1)
- Gata6 (GATA binding protein 6)
- Exosc1 (exosome component 1)
- Bmpr1a (bone morphogenetic protein receptor, type 1A)
- Fktn (fukutin)

Set: MP_INCREASED_EMBRYONIC_EPIBLAST_CELL_APOPTOSIS
increase in the number of embryonic epiblast cells undergoing programmed cell death
Exact source: MP:0011191
